ZSCAN12 (zinc finger and SCAN domain containing 12)
Homo sapiens, ChEA3 tissue library, retina

Content: genes co-expressed with the factor in samples of this tissue

Co-expressed genes (300):
THUMPD2, SPAST, ZNF184, TMEM170B, PTBP2, KIAA1586, TADA1, USP49, PUM2, PAPOLG, ODR4, WDCP, KLHL23, DHX9, INSM2, MATR3, NDUFAF7, ZNF138, PLCL2, STXBP5L, ZSCAN23, PCDHA3, HNRNPU, ZNF678, TPR,
MTX3, TET3, PMS1, NVL, PRP4K, NAA16, RCOR3, CCNT2, N4BP2, MSH2, ZMYM2, PBRM1, AKT3, ZSCAN16, NSUN6, MTF2, LCOR, RASGEF1B, CNTRL, ZNF197, SECISBP2, IQCB1, SMARCA5, SNAPC3, SMIM13,
GLCCI1, PGBD1, ZBTB18, CCT6A2P, RP11-33B1.1, BCLAF1, RBBP4, FANCL, DNMT3A, KCNS2, ATL2, U2SURP, BTAF1, FBXO45, BCL11A, SRSF10, POGK, ARL5B, SMARCAD1, ELOVL2, KCTD3, MAP4K3, CEP85L, ZNF638, CCT6A3P,
CCNJ, SRSF12, CEP295, PSPC1, PDIK1L, SMC3, ZNF669, NUCKS1, MRPS31P5, NSD3, ZNF318, ZSCAN9, FAM184A, FUBP1, RAB39A, FAM117B, ENAH, MLLT10, RBM8A, RBM12B, PCDHA2, SF3B1, HSF2, DHX36, CCDC60,
CRACD, ZNF107, OSGEPL1, LCORL, C9orf72, FBXO11, PCDHA1, ARID4B, ARMC8, CASD1, DHX15, ZBTB26, MTCL3, CCDC82, PBX1, CHD1, ZNF141, USPL1, ZFP62, YAE1, IPO9, ZKSCAN7, TCERG1, EPC2, NT5C3A,
SP3, CLHC1, CEP97, SPATA46, THAP9, ZNF721, KIAA1958, ZNF451, CEP290, GCFC2, HAUS3, CAND1, CAMSAP2, NFXL1, CD207, TOP2B, MACO1, PHF14, CCDC138, CXXC4, DCAF16, NUP133, PDE7A, TRIM24, GUCY1A2,
RFX3, ZNF195, NFYA, H3-3A, CREB1, RP3-403A15.5, RP11-213G2.3, DDX59, EMSY, ZNF33B, SYK, MSH6, GPRIN3, SEMA6D, KBTBD6, KCNK3, ATAD2B, ZNF670, CCDC112, UHRF2, LARP1B, RCBTB1, MAML3, ANKRD18EP, BICD1,
CTDSPL2, MMD2, PCF11, COX11P1, MSL2, PPP4R3A, TAF1B, PDS5B, TRMT13, TRIM33, TIAM2, CBR4, ACVR2B, NR2C2, RXRG, KCNT2, ZSCAN26, ATF7IP, DICER1, CPSF6, TTC32, DNAJC8P1, ROBO2, CDH12P2, C2CD5,
FASTKD1, CEP170, PRPF39, LONRF1, RASA4CP, PIBF1, KMT5B, TTLL7, ZNF518A, XRCC5, UBXN7, METTL14, WDR35, SRPK2, RIOK1, STAG1, DHX57, LYSMD1, KHDC4, KPNA1, MACROH2A1, TEX15, TGFBR1, PGAP1, PURG,
SLC4A8, CENPC, ZMYM5, PCDHA8, ZNF654, CREB3L4, C2orf68, KIDINS220, CDKAL1, NOL4, EIF3EP1, ADGRB3, GTF2I, RSRC2, GNG4, EFCAB7, ZNF655, EZH2, YTHDC1, ZNF22, KDM1A, TTC21B, SUPT7L, DYRK2, GUF1,
GRIP1, SEMA6C, ZNF502, DCP2, SENP7, INTS8, NUDT3, SUV39H2, GPHRB, RALGPS2, CNOT6, MRS2, JMY, WDR48, ZSCAN12P1, GPR19, ZFP37, TNKS, MIA3, TAF11, MASP2, DACH1, FOXN2, UBR5, ZNF512,
AC125232.1, ZNF454, MAPK8, TARBP1, RSF1, AASDHPPT, SLC22A23, DPP10, ZEB1, MIOS, ZNF84, PPIEL, TMEM151B, ZNG1B, CEP57, RFXAP, MRPS31, PEX1, LRRC40, CELSR3, EXOC5, RP4-635E18.9, ZNF608, MAP3K4, TRAPPC11
